Organism: Homo sapiens
Source: GenCC gene-disease validity submissions

Genes (1):
- COX6A1 (cytochrome c oxidase subunit 6A1): limited (autosomal recessive, Ambry Genetics); strong (autosomal recessive, Labcorp Genetics (formerly Invitae)) PMID:10546875 PMID:25152455; supportive (autosomal recessive, Orphanet) PMID:25152455

Disease: Charcot-Marie-Tooth disease recessive intermediate D
Identifier: MONDO:0014467
